Organism: Mus musculus
Source: TFLink, small-scale evidence

Targets (1):
- Slc1a2 (solute carrier family 1 (glial high affinity glutamate transporter), member 2): inferred by curator [TRRUST]; PMID 19323997, 29087512

Transcription factor: Hnrnpk (heterogeneous nuclear ribonucleoprotein K)
